PMC6308911-mmc1.xlsx-ENCODE IR IGH NGH-Unnamed 46 INSR
Homo sapiens, Enrichr library Rummagene kinases

Study: PMC6308911
Set type: gene sets mined from supplementary tables of open-access papers
Resource: https://rummagene.com/

Genes (12):
TLR3, ZNF704, PCDH9, EFS, MMP17, SLCO4C1, GABRE, ELMO1, B4GALT6, LRRC4C, MET, FZD3
